Organism: Danio rerio
Source: Gene Ontology annotations
Aspect: molecular function
Evidence codes: IBA biological aspect of ancestor; IEA electronic annotation; ISS sequence or structural similarity

Genes annotated directly (1):
- naa40 (N-alpha-acetyltransferase 40, NatD catalytic subunit): enables, IEA; ISS; IBA

GO term: protein N-terminal-serine acetyltransferase activity
Catalysis of the reaction: acetyl-CoA + N-terminal L-seryl-[protein] = CoA + H+ + N-terminal Nalpha-acetyl-L-seryl-[protein].
Identifier: GO:1990189
Synonyms: peptide-serine-alpha-N-acetyltransferase activity
Parent terms: is a protein-N-terminal amino-acid acetyltransferase activity
